sertindole
Homo sapiens, DrugCentral

Targets (23):
- ABCB1 (ATP binding cassette subfamily B member 1): pIC50 5.19; transporter
- ADRA1A (adrenoceptor alpha 1A): pKi 8.745; gpcr
- ADRA2A (adrenoceptor alpha 2A): pKi 6.194; gpcr
- ADRA2B (adrenoceptor alpha 2B): pKi 6.347; gpcr
- ADRA2C (adrenoceptor alpha 2C): pKi 6.347; gpcr
- ADRB1 (adrenoceptor beta 1): pKi 5.301; gpcr
- ADRB2 (adrenoceptor beta 2): pKi 5.301; gpcr
- CHRM3 (cholinergic receptor muscarinic 3): pKi 5.57; gpcr
- DRD1 (dopamine receptor D1): pKi 6.68; gpcr
- DRD2 (dopamine receptor D2): antagonist; mechanism of action; pKi 9.35; gpcr
- DRD3 (dopamine receptor D3): pKi 8.59; gpcr
- DRD4 (dopamine receptor D4): pKi 7.96; gpcr
- HRH1 (histamine receptor H1): pKi 9.29; gpcr
- HTR1A (5-hydroxytryptamine receptor 1A): pKi 7.48; gpcr
- HTR1B (5-hydroxytryptamine receptor 1B): pKi 7.25; gpcr
- HTR1D (5-hydroxytryptamine receptor 1D): antagonist; pKi 7.2; gpcr
- HTR1E (5-hydroxytryptamine receptor 1E): antagonist; pKi 6.4; gpcr
- HTR1F (5-hydroxytryptamine receptor 1F): antagonist; pKi 6.4; gpcr
- HTR2A (5-hydroxytryptamine receptor 2A): antagonist; mechanism of action; pKi 9.22; gpcr
- HTR2C (5-hydroxytryptamine receptor 2C): inverse agonist; mechanism of action; pKi 9.7; gpcr
- HTR6 (5-hydroxytryptamine receptor 6): pKi 8.3; gpcr
- HTR7 (5-hydroxytryptamine receptor 7): pKi 7.553; gpcr
- KCNH2 (potassium voltage-gated channel subfamily H member 2): pIC50 8.57; ion channel
